rectum adenocarcinoma
Caenorhabditis elegans, Alliance of Genome Resources disease annotations

A rectum cancer that derives from epithelial cells of glandular origin.

Identifier: DOID:1996
Synonyms: rectal adenocarcinoma
Parent terms: is a colorectal adenocarcinoma; is a large intestine adenocarcinoma; is a Rectum Carcinoma
Evidence codes: IEA electronic annotation

Associated genes (7):
- utx-1 (JmjC domain-containing protein): marker via orthology, IEA based on KDM6A (Hsa)
- sta-1 (Signal transducer and activator of transcription 1): implicated via orthology, IEA based on STAT3 (Hsa), STAT4 (Hsa), STAT6 (Hsa)
- aat-2 (Amino Acid Transporter): marker via orthology, IEA based on SLC7A5 (Hsa)
- aat-3 (Large neutral amino acids transporter small subunit 1): marker via orthology, IEA based on SLC7A5 (Hsa)
- eef-2 (Elongation factor 2): marker via orthology, IEA based on EEF2 (Hsa)
- jmjd-3.2 (JmjC domain-containing protein): marker via orthology, IEA based on KDM6A (Hsa)
- aat-1 (Large neutral amino acids transporter small subunit 1): marker via orthology, IEA based on SLC7A5 (Hsa)
